Cell type: Mesothelial cell, Undefined, Undefined
Species: Mus musculus
Database: CellMarker 2.0
Cell Ontology: CL:0000077
Papers: Cross-tissue organization of the fibroblast lineage. Nature 2021 (PMID 33981032)
Tissue: Undefined
Condition: Undefined

Marker genes (1):
- Msln (mesothelin): experiment (PMID 33981032)
